parathyroid hormone receptor activity
Canis lupus familiaris, Gene Ontology annotations

Combining with parathyroid hormone to initiate a change in cell activity.

Identifier: GO:0004991
Parent terms: is a G protein-coupled receptor activity
Aspect: molecular function
Evidence codes: IBA biological aspect of ancestor; IEA electronic annotation; ISS sequence or structural similarity

Genes annotated directly (2):
- PTH1R (parathyroid hormone 1 receptor): enables, IEA; ISS; IBA
- PTH2R (parathyroid hormone 2 receptor): enables, IBA; IEA
